Natural killer cell, Kidney, Renal Clear Cell Carcinoma
Homo sapiens, CellMarker 2.0

Cell Ontology: CL:0000623
Papers: Single-cell protein activity analysis identifies recurrence-associated renal tumor macrophages. Cell 2021 (PMID 34019793)
Tissue: Kidney
Condition: Renal Clear Cell Carcinoma

Marker genes (2):
- FCGR3A (Fc gamma receptor IIIa): reported as CD16; experiment (PMID 34019793)
- NCAM1 (neural cell adhesion molecule 1): reported as CD56; experiment (PMID 34019793)
